Organism: Homo sapiens
Source: miEAA, miRBase Seed family mature

microRNAs (1):
hsa-miR-5196-3p

microRNA set: CAUCCUC
